Organism: Homo sapiens
Source: Enrichr library TISSUES Experimental 2025
Set type: genes or proteins expressed in a tissue or cell type
Resource: https://tissues.jensenlab.org/Search

Genes (992):
CD164, MYEF2, SIRT2, CES3, ZFP36L2, ABHD2, YWHAH, TBATA, GPR31, GNL1, GJC3, POLR2F, LGSN, OR52D1, FEZ2, HTATSF1, NCBP2L, DEPDC1B, OAZ1, VSNL1, CNTNAP1, DYNC1H1, WASF1, BATF2, SUPT16H,
KRT25, ANXA2R, CAMKV, NAPB, GTF2H5, CAPRIN1, SCG2, KRTAP20-4, NLRP7, MAGEA11, LOXL4, KRTAP3-3, DBH, HESX1, HAL, TNFRSF11A, OR8B4, ETV1, SKOR1, MFN2, GARIN6, UHMK1, REC114, ATP6V0A4, DDAH1,
DBN1, TRIML1, POU4F3, SMIM15, KLF3, TMEM59, QDPR, WNT3A, GLI2, LCE3D, BUB1B, FOXD2, PAQR6, HSP90B1, WNK4, PCLAF, EDA, PACSIN1, HBA2, MDH2, ZBTB47, WDR7, HNRNPA3, ATP6V0E2, KDM4E,
EPB41L1, UTS2, DRC8, CLASP2, NFE2L1, CHD4, NDC80, TXNDC8, GNAQ, SPDYE3, KRTAP2-2, PLEKHD1, PSPC1, IL9R, ZAR1L, TEX12, MYADML2, AMPH, LOC100288966, HTN3, PNMA8A, HNRNPK, EIF3E, IFNB1, RFPL3,
OR11H4, AMIGO3, RTN3, ALDH6A1, HNRNPLL, NUCKS1, CENPI, GPR45, LHX9, LRRC30, BARHL1, GRXCR1, PRH2, DPYSL2, INSL3, COPG2, SNAP25, C1QTNF2, TTC7B, HEPHL1, ADGRG5, DCTD, SH2D7, WFDC9, CINP,
SUN2, AP1G1, LBX1, TACR3, BSX, TUFM, PTPRS, ARL3, LRRC9, RPL7, TMEM167A, KRT27, ADIPOR1, RPS3A, GAPT, MYOC, LRRC74A, ADNP, MCCD1, TPI1, GTF3A, SEPTIN2, DRC7, NDUFS1, PSMD2,
PROX2, PLCB1, TGM6, RDH16, CCDC182, RAB3A, HIPK2, GANAB, RTL6, NLRP13, STX1A, AP2A1, CDC25C, SPINK13, PTPRD, PDS5B, PTCHD4, RAN, AFG3L2, CKB, CES5A, NME2, FMNL2, NR5A2, HOXD11,
TALDO1, PLSCR5, DYNC1LI2, KLHL30, USP11, ACO2, GLTPD2, CETN3, NPIPA5, FGFBP2, ATAT1, IL36B, CCAR2, BMF, DAZAP2, BDKRB1, FGF19, SYS1, NUMA1, FANCE, PPIAL4A, TRAP1, LRPAP1, ATP6V1E2, GRIN2A,
HNRNPA1L2, ABRA, PPIB, MRGPRD, OR8S1, GJD4, NLRP1, PPP3CB, RTL4, PEAK3, CABP5, FAT2, NKX3-2, STRBP, CLEC10A, DLST, GOT1L1, ATP1B2, TREML4, EPM2AIP1, CBR1, TFAP2C, RIPPLY3, PTPN22, C1S,
HYAL3, AP3D1, MTCH1, RFPL4AL1, SULT1A4, TRPV4, NAP1L1, FGF7, PARG, M1AP, CDX4, AMOT, COPRS, GRAPL, FOXF1, CDC42SE1, PADI2, MS4A12, PEX5L, SDR42E1, NEFM, SPINK6, STARD6, TMC3, DPPA2,
OR5L1, ARCN1, IL13, PLA2G10, STATH, BICDL2, SV2A, ENTPD8, KHDC1, OXT, H1-3, RAB11FIP4, FOXC2, GUCY2C, OR52E2, HSPA1B, RUFY2, GLOD5, GCC2, APOBEC3D, ZBTB35, NRCAM, SCGB1D4, TLR9, RAB11A,
ANHX, TAS2R14, CAPN6, RAPGEF2, TSACC, TMPRSS3, OR6B3, GLYATL1, LRRC74B, NONO, PCSK2, EME1, GFAP, UNC93A, ZNF80, LCTL, DCTN2, SIX2, B4GALT5, BCLAF1, LHX5, BLCAP, PRDX2, GPR139, SPATA25,
TBCB, GARIN5B, NCAM2, RPL6, RPSA, UBA2, C4B, FOXB1, HSPA1A, LCT, YWHAZ, DCLK1, PARPBP, PGLYRP4, VWA2, TDRD1, ZBED11, PSD3, ELAVL3, RASGRF2, GAPDHS, CPSF4L, GPR39, KRT2, EPHA1,
TAAR5, SLC51B, SLC71A1, ZNF146, MAGEH1, SEPTIN7, CEACAM1, SPECC1L, MSL1, GDF15, AMER2, ASB4, NPTX1, JAZF1, VSX2, P4HA3, KRT72, GPANK1, POU2AF1, KLHL6, BEX3, KCTD12, GP6, PODNL1, SEMG2,
CORO2B, SLBP, PRPF8, SMARCC2, YPEL3, DOCK4, NOBOX, ABAT, FTMT, RPL5, ACTR1A, EFCAB3, MARCKS, THRSP, CD163, ATP6V1H, ASTN1, PAFAH1B1, SCGB2B2, CCNA2, NLRP11, CHP2, PEBP1, NREP, CACNG1,
AXDND1, ZNF664, MMD, MAP1B, IL18RAP, TBX5, OR2D3, PITPNA, GLIS1, SLC39A5, EGLN3, PTGIR, SERBP1, ASB5, MYO1A, STXBP1, USP47, CIPC, PHOX2A, KAZALD1, NOXO1, YIPF7, NMNAT2, KRT32, DDX11,
ABI2, CANX, UBA7, GOT2, FOXD3, MYF6, MXD4, RNF13, FGF17, BRCA2, DMTF1, ABCA2, SLC43A1, APOE, DDX39B, RNF148, PSMC3, IQCF5, CS, ADGRG7, RFPL4A, KLHL9, STMN1, TKT, EPHX3,
MDM2, SEMG1, GABRP, PNRC2, INO80B, ZNF683, HSF5, GJA1, TMEM184A, NKPD1, IGSF22, FBXO2, CATSPERQ, HPCAL4, RNASEK, GNGT1, FAM53A, DCST1, DQX1, GLYATL3, CCT7, CSRNP2, ATP1B1, CHRNB3, RMDN3,
NPSR1, CDCA4, IL12B, TMIGD1, AP2M1, PDCD6IP, LDOC1, NCKAP1, CT83, CIB4, OIP5, CST8, PCP2, IARS1, OR4K15, LAPTM4B, RPS3, RBM46, BTBD8, SUGP2, USO1, RSPH10B, KRTAP23-1, LDLRAD2, POMP,
OR1K1, GLG1, LGI1, HOXA9, KIF5C, KHDC3L, KERA, NUDC, STMN2, METTL27, SLC22A24, DEFB110, ASTL, CYTIP, GBX2, CCDC6, BTBD18, SLC4A10, FSCN3, ATP5PD, GRHL2, GFRA3, ANKRD61, GALNT11, GPS2,
AGMO, EVX2, MRFAP1, USP50, SIM2, RPS18, TRIM2, RLIM, PRKCG, OR10Q1, MRPL46, PFKM, EIF5, ASMT, NARS1, CALHM3, USP9X, RTCB, CCDC87, RTP2, AP1M2, CST9, SERINC4, VIM, UCHL1,
CLEC4E, TRAPPC10, SLC22A25, ADGRG3, SF3B2, TMBIM6, USF2, PRR13, KMT2E, ZDHHC22, PTPRZ1, WDR82, CDCA7, MACROH2A1, SLC35F4, MYO5A, SLC5A9, RAB12, RHOD, RAB40A, PFKP, PITX3, AMDHD1, MGLL, H2AP,
CBLL2, EIF3CL, HPCA, TNS1, KRT71, OR4N4, DEFB132, SP7, CNGB3, TMEM258, SEC31A, XKR7, AGAP3, ABHD16A, HNRNPA2B1, CKAP5, GNPTG, PLEKHB2, TCF21, WNK1, PPA1, FGF4, FAM187B, DRICH1, PPT2,
ABCG5, CSF2RB, AMN, GATA4, C4A, TCEAL4, DRD5, CCKAR, SMR3B, GAP43, MRAP, HSFX2, YPEL2, MAGEB5, KTN1, ATP5F1A, EPC2, OR51G1, PRL, KRT28, LANCL1, TEN1, LTB4R2, XKR3, BPIFB6,
CYP4Z1, NAPG, TUBA3D, GASK1B, THRAP3, HOXB8, CARD14, GLYATL2, KRT33B, LAP3, TCF25, QRICH2, IL21R, UMOD, EPS8L3, GPR150, CNPY1, NDUFV1, ADM2, MICB, SYN1, PXDNL, HEATR9, NEURL2, ITCH,
UCN3, SOCS1, LKAAEAR1, GNAZ, PLA2G4D, SAMD8, PHYHIP, PRKAR2B, GHRL, HEY1, FFAR4, TPTE, EEF1AKMT3, CCDC15, PKP4, ADAM29, EPHB6, SRSF1, PDE6H, SMCHD1, TMPRSS4, PRSS37, OAT, PAQR8, CLRN3,
HOXC5, CNKSR1, NUDT3, ST18, YPEL5, JKAMP, ADAMTS20, MAGEB10, ACP7, FXYD2, MYEOV, CYSRT1, NPIPA2, SAMD15, EXOC5, PITPNB, HNRNPM, OTOP1, NPIPA9, S100A5, NDUFA12, HSH2D, KMO, HOXC10, NGEF,
CPNE5, KIAA0232, SPAG11B, NOP58, AQP5, KPNB1, FRRS1L, NPY4R2, FITM1, ARV1, SFXN1, CTSF, CALR, CACNG5, KRT79, P4HB, MARCHF10, FAM20B, PLET1, GTSF1, FST, BOLL, NOP53, ATP5PB, BHLHE41,
MYH10, H1-6, RPN2, LRRC47, KCNE1, SPDEF, APMAP, HARS1, ROCK2, ATF4, WASHC5, AUNIP, LHX3, ECHS1, OR10A5, BNIPL, PAX4, LIPK, ALDH9A1, ADAR, RTN1, KIF5A, ATP6V1A, CPXCR1, PDE1B,
ATP1A2, TANC2, DNM3, FCRL4, ATP1A4, NDUFA10, SIPA1L1, SLC12A5, AGBL2, ADAMTS12, GDI1, PRSS53, BCAP29, NCAM1, UGT3A2, TCP11, UMAD1, DCTN1, MAP6, EIF4A1, TM4SF19, OR2K2, PPP2R1A, CCL3, ZNF474,
JPH4, HIP1, KIF14, PTPN11, AADACL4, CNBD2, OTX1, TTLL2, KLHL2, HTR1D, RAET1E, STMN3, MSLN, SECISBP2L, CAPN12, NNAT, CTSD, BCL2L15, MYO1H, SFXN3, OBP2A, NXPH1, PDZK1IP1, NPS, UQCRC1,
FAM171A1, MAP4, OR51F2, ATP6V1B2, WASF3, DOC2B, KIF21B, EIF4A2, RPL13A, OR2T1, MEP1A, OTP, SOD1, ZGRF1, AMTN, P3H3, FAM9A, OR4C3, DCXR, RNF4, SYNJ1, KRT1, MCEMP1, GDI2, DEFB113,
SUCLA2, FAXDC2, FBXO34, MT1F, PTF1A, VCP, OTOP3, BEND6, ARHGEF33, DDB1, ANK2, RNASE11, TMEM14A, HSP90AB1, SLC9A4, SDHAF2, PMEL, OSBPL1A, OLA1, GLT6D1, SYT5, RTN4, BIRC7, SRRM2, SIX6,
SSMEM1, ADGRG4, HOXB9, ILF2, LANCL2, ZNF638, CHRNB4, IL7R, ATP2A2, AADACL2, GARS1, OR56B4, GPBP1, TULP2, ZBED2, LCE3E, PSMA6, MS4A6A, METTL21C, SLC4A9, APOB, H2BW1, CA2, VPS51, GOLT1A,
SPATA32, SORT1, UQCRFS1, USP21, KRT36, CLPSL2, OR6B2, ADAMTS2, TBX19, FGA, ANGPTL3, FAM9B, TPPP, GSTO1, LRRC31, NMBR, ZFR, SH3GL2, KRT38, SHISA2, STX1B, EN1, NDUFS3, SFPQ, HAS2,
MAB21L3, PIP4K2A, HSPA5, ADAMTSL5, ZNF224, LCN10, PFN3, MEOX1, KRT4, TNR, TAS1R1, TROAP, ATP1A3, CTF1, NBEA, USF1, NCDN, MACF1, SEPTIN3, SPTBN1, DNAJC6, PRG2, EIF2S3, TPD52L3, PGLYRP3,
SPARCL1, FAM169A, SLC1A3, TMPRSS11B, CD300C, HOXA7, SIRPG, OTUD6A, NRGN, CLTC, CCT3, BASP1, EPS15L1, FGG, RABGAP1, SALL1, QARS1, KRTAP8-1, DNASE1L3, SF3B1, SIRPA, ARRDC3, CCDC42, SOST, ADIG,
CAB39, APOBEC3A_B, GABBR1, PHACTR3, CD300LG, LIFR, EIF4H, NAE1, SLC6A17, BARHL2, TP53TG3F, XAGE1A, LRIT3, IMP4, ENO1, ATXN10, LIPN, HSPA9, MS4A14, NLRP12, RBM44, FNDC11, UTS2B, OR6F1, ACSM4,
MARCHF6, IZUMO3, NFE2L2, GTF2I, BMP3, CCT5, P2RX1, PSMC2, DPEP1, FBXL5, SLC3A2, FOXS1, SHC2, PRDX1, NR6A1, CDC42BPB, KRT37, EXOC3L1, ALDOC, BORA, ZNF816-ZNF321P, MTSS1, DEFB130B, MYO18B, NRIP3,
HASPIN, FYRD1, KASH5, ZFAND2A, XRCC6, RNF133, ADAD1, PCYT2, SMAD6, ATP6V0A1, HERC1, TP53AIP1, FKBP3, LRPPRC, UBL4B, SPNS2, TMEM167B

Gene set: BRAIN
